Organism: Homo sapiens
Source: DisGeNET, all sources
Class: Sign or Symptom

Score 0.1 to 0.3 (14):
- DLST (dihydrolipoamide S-succinyltransferase)
- FH (fumarate hydratase)
- MAX (MYC associated transcriptional regulator X)
- MDH2 (malate dehydrogenase 2)
- RET (ret proto-oncogene)
- SDHA (succinate dehydrogenase complex flavoprotein subunit A)
- SDHB (succinate dehydrogenase complex iron sulfur subunit B)
- SDHC (succinate dehydrogenase complex subunit C)
- SDHD (succinate dehydrogenase complex subunit D)
- VHL (von Hippel-Lindau tumor suppressor)
- SLC25A11 (solute carrier family 25 member 11)
- KIF1B (kinesin family member 1B)
- SDHAF2 (succinate dehydrogenase complex assembly factor 2)
- TMEM127 (transmembrane protein 127)

Score below 0.1, mostly text-mined (2):
- CACNA1A (calcium voltage-gated channel subunit alpha1 A)
- COCH (cochlin)

Disease: Vertigo, Paroxysmal
UMLS: C0522357
